GO term: chitobiosyldiphosphodolichol beta-mannosyltransferase activity
Species: Homo sapiens
Database: Gene Ontology annotations
Description: Catalysis of the reaction: an N,N'-diacetylchitobiosyl-diphospho-di-trans,poly-cis-dolichol + GDP-alpha-D-mannose = a beta-D-Man-(1->4)-beta-D-GlcNAc-(1->4)-alpha-D-GlcNAc-diphospho-di-trans,poly-cis-dolichol + GDP + H+.
Identifier: GO:0004578
Parent terms: is a beta-1,4-mannosyltransferase activity; is a GlcNAc(2)-PP-Dol mannosyltransferase activity
Aspect: molecular function
Evidence codes: IDA direct assay; IEA electronic annotation; TAS traceable author statement

Genes annotated directly (1):
- ALG1 (ALG1 chitobiosyldiphosphodolichol beta-mannosyltransferase): enables, IDA PMID:14973778; TAS; IEA
